BENZIODARONE
Homo sapiens, DGIdb

Targets (5):
- CALM1 (calmodulin 1): inhibitor; ChEMBL
- GMNN (geminin DNA replication inhibitor): DTC
- KAT2A (lysine acetyltransferase 2A): DTC
- USP1 (ubiquitin specific peptidase 1): DTC
- VDR (vitamin D receptor): DTC
